CORO1A (Homo sapiens): relations recorded in curated interaction databases

CORO1A interacts with ACTB (HPRD) [PMID 12673016]; ACTR2 (BioGRID) [PMID 26344197]; ACTR3 (BioGRID) [PMID 26344197]; AGR2 (BioGRID) [PMID 30575818]; ANLN (BioGRID) [PMID 31586073]; APP (IntAct) [PMID 32814053]; ASPDH (BioGRID) [PMID 26344197]; BICD2 (IntAct/BioGRID) [PMID 26186194, 28514442, 33961781]; BRD4 (BioGRID) [PMID 32416067]; C1orf162 (BioGRID) [PMID 33961781]; CCDC78 (BioGRID) [PMID 33961781]; CEP44 (IntAct/BioGRID) [PMID 26186194, 28514442, 33961781]; CNGA4 (BioGRID) [PMID 33961781]; COLQ (BioGRID) [PMID 33961781]; CORO1B (IntAct/BioGRID) [PMID 26186194, 28514442, 33961781]; CORO1C (IntAct/BioGRID) [PMID 28514442, 33961781]; CORO2A (BioGRID) [PMID 26186194]; CORO6 (IntAct/BioGRID) [PMID 26186194, 28514442, 33961781]; COX4I1 (IntAct/BioGRID) [PMID 28514442]; CRYBG2 (BioGRID) [PMID 33961781]; CYLD (BioGRID) [PMID 31067453]; DDX24 (IntAct/BioGRID) [PMID 27173435]; DKK1 (IntAct/BioGRID) [PMID 17353931]; DNAAF2 (BioGRID) [PMID 33961781]; DNAJC1 (IntAct/BioGRID) [PMID 28514442].
CORO1A interacts with EEF1B2 (BioGRID) [PMID 33961781]; EEF1D (BioGRID) [PMID 33961781]; EEF1G (BioGRID) [PMID 33961781]; ESR2 (BioGRID) [PMID 29509190]; FHL3 (IntAct/BioGRID) [PMID 21988832]; FMNL1 (BioGRID) [PMID 23182705]; FOXA3 (IntAct/BioGRID) [PMID 28514442, 33961781]; FSD2 (IntAct/BioGRID) [PMID 25416956, 31515488, 32296183]; FXR1 (IntAct/BioGRID) [PMID 21653829]; GIT2 (BioGRID) [PMID 21988832]; GNG8 (BioGRID) [PMID 33961781]; GOLGA2 (IntAct/BioGRID) [PMID 25416956]; GPM6A (BioGRID) [PMID 33961781]; HDLBP (BioGRID) [PMID 36244648]; IFT172 (IntAct/BioGRID) [PMID 26186194, 28514442, 33961781]; IFT20 (IntAct/BioGRID) [PMID 26186194, 28514442, 32296183, 33961781]; IFT57 (IntAct/BioGRID) [PMID 26186194, 27173435, 28514442, 33961781]; IFT80 (IntAct/BioGRID) [PMID 26186194, 28514442, 33961781]; IKZF1 (BioGRID) [PMID 35583604]; IKZF3 (BioGRID) [PMID 35583604]; INSYN1 (BioGRID) [PMID 33961781]; KDM6B (BioGRID) [PMID 30224337]; KIF14 (BioGRID) [PMID 31586073]; KLK10 (BioGRID) [PMID 33961781]; KRT7 (BioGRID) [PMID 33961781].
CORO1A interacts with LMO2 (BioGRID) [PMID 21988832]; LRRC37A2 (BioGRID) [PMID 33961781]; MAGEA11 (IntAct/BioGRID) [PMID 32296183]; MAGOH (IntAct/BioGRID) [PMID 21988832]; MAPT (IntAct/BioGRID) [PMID 35063084, 36634849]; MATN2 (BioGRID) [PMID 33961781]; MICALL2 (BioGRID) [PMID 36307841]; MRPL12 (IntAct/BioGRID) [PMID 28514442, 33961781]; MUC15 (BioGRID) [PMID 33961781]; MYC (HPRD) [PMID 19470954]; NCF4 (HPRD) [PMID 9365277]; NEK2 (BioGRID) [PMID 29863498]; NELL2 (IntAct/BioGRID) [PMID 28514442, 33961781]; NLRP12 (IntAct) [PMID 32226298]; NPTXR (BioGRID) [PMID 33961781]; POC1A (IntAct/BioGRID) [PMID 26186194, 28514442, 33961781]; POC1B (IntAct/BioGRID) [PMID 26186194, 28514442, 33961781]; POLR1C (BioGRID) [PMID 21988832]; POT1 (BioGRID) [PMID 21988832]; PPP2CA (HPRD) [PMID 17632056]; PPP2R1A (HPRD) [PMID 17632056]; PRKACB (BioGRID) [PMID 33961781]; PRKN (BioGRID) [PMID 35256949, 35509820]; PSMD9 (BioGRID) [PMID 33961781]; RABGAP1 (IntAct/BioGRID) [PMID 26186194, 28514442, 33961781].
CORO1A interacts with RABGAP1L (IntAct/BioGRID) [PMID 26186194, 28514442, 33961781]; RASSF8 (IntAct/BioGRID) [PMID 28514442, 33961781]; RIGI (BioGRID) [PMID 32513696]; SKA2 (BioGRID) [PMID 33961781]; SLC25A41 (IntAct/BioGRID) [PMID 26186194, 28514442, 33961781]; SMAD3 (BioGRID) [PMID 21988832]; SMARCD1 (BioGRID) [PMID 21988832]; SNU13 (BioGRID) [PMID 26344197]; SPATA20 (IntAct/BioGRID) [PMID 21988832]; STAT3 (IntAct/BioGRID) [PMID 21988832]; STXBP1 (BioGRID) [PMID 33961781]; TAB1 (BioGRID) [PMID 21988832]; TARDBP (BioGRID) [PMID 29715546]; TASOR (IntAct/BioGRID) [PMID 26186194, 28514442, 33961781]; THBS1 (HPRD) [PMID 10749676]; THEMIS (IntAct) [PMID 25535246]; TJAP1 (IntAct/BioGRID) [PMID 26186194, 28514442, 33961781]; TMCC2 (IntAct/BioGRID) [PMID 28514442, 33961781]; TMCC3 (BioGRID) [PMID 33961781]; TMEM205 (IntAct/BioGRID) [PMID 28514442, 33961781]; TRAF7 (IntAct/BioGRID) [PMID 26186194, 28514442, 33961781]; TRIM67 (BioGRID) [PMID 33378226, 36215168]; TRIM9 (BioGRID) [PMID 33378226]; U2AF2 (BioGRID) [PMID 26641092]; UBE2G2 (IntAct/BioGRID) [PMID 17353931].
CORO1A interacts with USP11 (BioGRID) [PMID 36490346]; USP14 (BioGRID) [PMID 30425250]; VARS1 (IntAct/BioGRID) [PMID 26186194, 28514442, 33961781]; WDR26 (BioGRID) [PMID 27835684]; YTHDC1 (BioGRID) [PMID 21988832]; ZFP69B (BioGRID) [PMID 33961781].